Multiple endocrine neoplasia type 2
Homo sapiens, Enrichr library Rare Diseases AutoRIF ARCHS4 Predictions

Set type: genes associated with a disease
Resource: https://amp.pharm.mssm.edu/geneshot/

Genes (200):
TAF15, UBP1, PSMD3, KHNYN, DCAF15, PTPA, MYO1C, ZNF865, MGAT4B, LRRC59, ZC3H7B, CCAR2, WDR1, TPD52L2, SNRNP200, CLTC, SYMPK, ARFGEF2, GALNT2, ABL1, SLC39A7, ATXN2L, NOMO1, ANO6, ARHGEF11,
ANAPC2, TATDN2, ADIPOR2, CARM1, FAM168B, PRRC2A, VARS1, AKT1, NELFB, UGGT1, MTPN, TRAF7, SEC16A, TGOLN2, NCAPD2, KLF16, LARP1, HNRNPUL2-BSCL2, SBF1, MLEC, UBTF, NUP98, P4HB, NUP153, DHX37,
XAB2, SMARCD2, NFE2L1, SEC24C, LASP1, SCAF1, EIF3B, APH1A, BAG6, DHX38, CLPTM1, FAM120A, TRIP12, KHSRP, ETF1, EIF4G1, POM121, IRAK1, HTT, SURF4, SLC4A2, PBX2, HUWE1, HCFC1, U2AF2,
SMG5, NPLOC4, SDF4, CNOT3, ACTN4, TRIM25, SUPT6H, HNRNPUL1, CAD, DLST, ACTR2, HDGF, ZFP91, CENPB, CHERP, SENP3, E2F1, ZDHHC5, KIFC1, DNM2, NDST1, PTPN11, TBC1D9B, SART1, RAB5C,
TMEM214, MAZ, CNOT1, INTS1, GATAD2A, SND1, PICALM, CHPF2, SEC61A1, HMGXB3, GCN1, USP5, MAPKAP1, NOP9, SH3BP5L, ERF, GANAB, PPP6R1, GNB2, SLC7A1, EIF4H, SRCAP, FLII, CALR, EEF2,
ANKRD52, SP1, OGDH, SZRD1, PKM, HNRNPL, UBE3C, LMNB2, STRN4, RAD23B, PHRF1, DDB1, AP3D1, POLR2A, LONP1, RAVER1, IGF2R, CERS2, DIAPH1, PRPF19, AKT1S1, CCDC71, TRAPPC10, PIEZO1, PTBP1,
INCENP, UBR4, NACC1, MOGS, MYH9, ADAR, BLTP2, RNF40, HIRA, ACIN1, GTF3C1, RPS6KA4, CMTR1, NUCB1, PRPF8, ILRUN, CDC42BPB, NOMO2, TLN1, MINK1, RAB35, PES1, TAOK2, PIP5K1A, ISY1-RAB43,
PRKCSH, CPSF7, SEPTIN9, ZNF592, ATXN7L3, MAPKAPK2, PACSIN2, TRRAP, MYBBP1A, PCNX3, INPPL1, LMNB1, ABCC1, UPF1, HDLBP, MFN2, POFUT1, TRIM28, MCM3AP, IPO7, CAPNS1, USP19, KDM5C, CLUH, RPTOR
